Disease: Pulmonary Fibrosis - from Asbestos Exposure
Species: Homo sapiens
Database: DisGeNET, all sources
UMLS: C2930617
Class: Disease or Syndrome

Score 0.3 or more (14):
- ARG1 (arginase 1)
- DDIT3 (DNA damage inducible transcript 3)
- CFD (complement factor D)
- GSTT1 (glutathione S-transferase theta 1)
- HSPA5 (heat shock protein family A (Hsp70) member 5)
- NOS2 (nitric oxide synthase 2)
- PRDX1 (peroxiredoxin 1)
- SERPINA1 (serpin family A member 1)
- SPP1 (secreted phosphoprotein 1)
- PRDX2 (peroxiredoxin 2)
- TNF (tumor necrosis factor)
- TPM4 (tropomyosin 4)
- ATF6 (activating transcription factor 6)
- NLRP3 (NLR family pyrin domain containing 3)
